ciliary tip
Mus musculus, Gene Ontology annotations

Part of the cilium where the axoneme ends. The ciliary tip has been implicated in ciliary assembly and disassembly, as well as signal transduction.

Identifier: GO:0097542
Synonyms: cilial tip; cilium tip; flagellar tip; flagellum tip
Parent terms: is a cellular anatomical structure; part of cilium
Aspect: cellular component
Evidence codes: IBA biological aspect of ancestor; IDA direct assay; IEA electronic annotation; IMP mutant phenotype; ISO sequence orthology; ISS sequence or structural similarity

Genes annotated directly (17):
- Odad3 (outer dynein arm docking complex subunit 3): is active in, IBA
- Ift54 (intraflagellar transport 54): located in, ISS; IEA; ISO
- Cyld (CYLD lysine 63 deubiquitinase): located in, IDA PMID:25134987
- Spef1 (sperm flagellar 1): located in, IDA PMID:30535028
- Ift88 (intraflagellar transport 88): located in, IDA PMID:16775004; IDA (part of embryonic stem cell) PMID:19654211; IDA (part of fibroblast) PMID:21653639; IDA (part of fibroblast) PMID:23955340; 1 more
- Iftap (intraflagellar transport associated protein): is active in, IDA PMID:30476139
- Rp1 (retinitis pigmentosa 1 (human)): located in, IDA (part of fibroblast) PMID:21148103
- Cilk1 (ciliogenesis associated kinase 1): located in, IMP PMID:24797473; IEA; ISO
- Cdkl5 (cyclin dependent kinase like 5): located in, ISS; ISO
- Ift38 (intraflagellar transport 38): located in, IDA (part of fibroblast) PMID:23742838; IDA (part of node) PMID:23742838; IDA (part of neural tube) PMID:23742838; IDA (part of lateral plate mesoderm) PMID:23742838
- Mak (male germ cell-associated kinase): located in, IDA (part of fibroblast) PMID:21148103; IEA
- Kif7 (kinesin family member 7): located in, IDA PMID:29038301; ISO
- Armc9 (armadillo repeat containing 9): is active in, IBA | located in, IDA PMID:29459677
- Gli2 (GLI-Kruppel family member GLI2): located in, IDA (part of fibroblast) PMID:21653639; IDA PMID:29038301
- Ulk4 (unc-51-like kinase 4): is active in, IDA PMID:38096226; ISO | located in, IEA
- Ift52 (intraflagellar transport 52): located in, IDA PMID:16775004
- Stk36 (serine/threonine kinase 36): is active in, IDA PMID:38096226; IEA; ISO | located in, IEA

Genes annotated directly: located in, ISO (23):
Jazf1, Pmm2, Lca5, Nr1h4, Mapk1, Vcp, Vhl, Psmd10, Znrf1, Mapk3, Myof, Inpp5b, Grin2b, Pdpk1, Chrna3, Ppp2r3d, Smad4, Rpap3, Ift122, Tgfbr1, Ptk2, Pawr, Tubb2b

Genes annotated directly: located in, IEA; ISO (13):
- Arl6 (ADP-ribosylation factor-like 6)
- Bbs9 (Bardet-Biedl syndrome 9)
- Cfap221 (cilia and flagella associated protein 221)
- Gli1 (GLI-Kruppel family member GLI1)
- Nphp3 (nephronophthisis 3 (adolescent))
- Psma6 (proteasome subunit alpha 6)
- Rpgrip1 (retinitis pigmentosa GTPase regulator interacting protein 1)
- Slain2 (SLAIN motif family, member 2)
- Tubb1 (tubulin, beta 1 class VI)
- Tubb2a (tubulin, beta 2A class IIA)
- Tubb3 (tubulin, beta 3 class III)
- Tubb4a (tubulin, beta 4A class IVA)
- Tubb5 (tubulin, beta 5 class I)
